Transcription factor: HOXB1 (homeobox B1)
Species: Homo sapiens
Database: ChEA3 tissue library, heart
Content: genes co-expressed with the factor in samples of this tissue

Co-expressed genes (300):
TACR3, LIX1, PRTG, PLSCR5, LRP1B, FAR2P3, RIMBP3C, BTN1A1, RP11-244E17.1, PLCH1, GREB1L, CYB5D1, HNRNPA1, LGR5, PLLP, H3C4, MSANTD3-TMEFF1, CLCN5, H2AC7, CTSV, LAMA1, RELN, RPLP0, ADGRV1, PALS2,
H2BC9, NETO1, PTPRZ1, DSC2, SMOC1, COL25A1, RP11-478C6.6, ZNF732, ZNF214, SSX13P, PBX3, CRYGN, CCDC138, GAD1, SLC18A2, EPHA4, MEIS1, TENM4, ZNF286A, CTD-2561J22.2, INSRR, ZNF826P, CRB2, PDZRN4, RAB39A,
PDGFRA, LGR4, RP11-478C6.5, IGFBPL1, SALL4, DNA2, ADAMTS20, NELL2, TET1P1, KEL, SYNDIG1L, SPOCK3, EEF1G, LAMP5, NXPH2, HAUS1, SCML2, H4C6, HAS2, TIGD4, EIF4B, CNTNAP2, NAALAD2, RPL4, ZNF850,
DSG2, CPLX2, GNAL, KCNK5, PTPN13, ZNF730, KLF1, FGF10, RP11-1415C14.3, RAB19, KLHL23, MSH6, PPAT, RP11-746P2.3, AMER3, LIN28A, WNT8A, NOS2, ZNF124, H3C11, FBN3, NUP205, IPO5P1, SLC16A1, E2F5,
HSFX1, HELLS, BAG4, VMA21, CDH24, H1-3, NCAN, PLPPR5, ELAPOR2, HDGFP1, HMGCR, FAM169A, H2AC21, ZBBX, LHX8, RNF138, SFRP5, SOX11, HNRNPA1P11, SLC5A3, RP11-313J2.1, SLC16A9, ZNF681, WNK3, ACVR2B,
PLCG2, ETNK1, PROKR1, HHIPL2, AC005077.7, PLPPR4, TEKT2, MTF2, ARID3C, CECR2, FGFR3, FANCD2, BRINP1, TMEM185A, TBL1Y, IPO5, CTD-2542C24.2, RP11-615I2.3, CFAP263, SINHCAF, AC008155.2, ZNF737, EML4, H1-2, ACP4,
INAVA, FZD3, NDC1, STOX1, H3C12, ALX1, BRIP1, RAB3C, GSX2, CELSR3, ZNF92, ZSCAN12, MBOAT4, SPATA13, RP11-520B13.8, EPOP, ZGRF1, LRRC9, MEX3C, PAQR8, IMPDH2, GUCY2D, TMEM97, NONO, USP27X,
ZIC5, MAP3K9, KRT19, CCNJ, LEF1, CRABP2, ZNF702P, ELOVL6, FADS1, CDCA7, RP11-359E7.3, SRPK1, MBTD1, BCAT1, RPS18, ZNF525, NUP160, LRP2, CFC1, DBF4, POLE, PELI2, BMPER, TAF4B, GCNT1,
FLVCR1, FAM89A, HSFY3P, CENPH, FREM2, MSH2, ZNF121, PMS1, NLGN4Y, C14orf39, FZD7, GPR37, FANCB, TMSB15A, PARD6B, TMEM135, ZNF608, RBBP4, MMP16, AKAP4, MCM2, TRIM36, TRIM71, ZNF138, PSAPL1,
GRIN2B, LTA4H, FANCI, NPM1, FBXO5, ZIK1, NXF2B, ABCB11, MCM10, ABHD17B, GMPS, RP11-101E3.5, SMARCAD1, CHEK1, CDK5R1, MACROH2A2, NUDT21, ZSCAN29, RPRD1A, CTD-2302E22.5, CRACD, JAKMIP2, TMEFF1, ORC1, JCAD,
KDM1A, G3BP1, CDC25A, HCN1, TGFBR1, BLM, THOC1, CDC7, RPS6, RRP1B, LOC102724560, P3H2, H2AC13, DRD2, SCN11A, RFWD3, CTD-3233P19.8, ZNF43, CACHD1, TFAM, DDX12P, RBM12, H1-5, AKR7A2P1, CADM1,
PREX1, ATP2B1, SLC25A13, CCNG1, NINL, SUV39H2, DHX9, RAD54B, CCDC177, SLC35F2, HAUS6, GPRIN2, BNIP3P17, PRXL2A, FOXI3, EXOSC2, CEP72, ZNF443, GSTCD, ITPRIPL1, RHOU, TCF20, ADCY10, CAPN13, IGDCC4
